Acute monoblastic leukemia
Homo sapiens, Enrichr library Rare Diseases GeneRIF Gene Lists

Set type: genes associated with a disease
Resource: https://www.ncbi.nlm.nih.gov/gene/about-generif

Genes (288):
ABCB1, ABCG1, ABI1, ADAM10, ADAM17, ADGRL1, ADM, AFF1, AGO2, AGTR1, ALOX15, ALOX5, AMFR, ANPEP, ANXA2, APOH, ARHGEF3, ATM, BAALC, BAX, BBC3, BCL2, BCL2L11, BCL2L12, BCR,
BIRC5, BLTP2, BMP7, BNIP3, BRPF1, CAB39L, CADM1, CASP1, CASP8, CCAT1, CCL2, CCL25, CCL8, CCND1, CCNE1, CCR1, CCR9, CD14, CD163, CD2, CD209, CD300LF, CD36, CD38, CD40LG,
CD44, CD86, CDC25A, CDK9, CDKN1A, CDKN1B, CDKN2B, CEBPA, CEBPB, CEBPD, CEBPE, CETP, COPS5, CREB1, CREBBP, CSF1R, CSF2, CTC1, CTNNB1, CTNNBIP1, CUX1, CX3CL1, CXCL8, CXCR4, CYBB,
CYP1A1, CYP2B6, DCAF1, DDX43, DNMT3A, DOT1L, E2F7, E4F1, EIF4E, ERC1, EZH2, EZR, F3, FABP4, FCAR, FGFR1, FGL2, FLT3, FUT4, GATA2, GFI1, GPI, GRAP2, H2AX, HAVCR2,
HCLS1, HIF1A, HMGB1, HMOX1, HNRNPD, HNRNPK, HOXA13, HOXA7, HOXA9, HRAS, HSPB1, IDH1, IDO1, IFNA1, IFNG, IKZF1, IL1B, IL2, IL24, IL3RA, IL6, INPP5D, IRF1, IRF4, IRF8,
ITGAD, ITGAL, ITGAM, JARID2, JUN, KAT6A, KCNA3, KCNJ2, KDM6A, KIT, KLF4, KMT2A, KRAS, KSR1, KSR2, LILRA4, LILRB2, LIPG, LMO2, LYL1, MACROD1, MAFB, MALAT1, MAP3K1, MAP3K8,
MAP4K1, MAPK1, MAPK12, MAPK13, MAPK7, MIR142, MIR146A, MIR155, MIR21, MIR223, MIR26A1, MIR29A, MIR382, MIR511, MLLT1, MLLT10, MLLT3, MMP2, MMP9, MN1, MSR1, MTOR, MYB, MYC, MYD88,
MYH11, NCAM1, NCOA2, NCOA3, NCOR1, NCR3, NCR3LG1, NFE2L2, NFIA, NFIA-AS1, NFIX, NFKB1, NFKBIZ, NLRP3, NME1, NONO, NOTCH1, NOTCH2, NPM1, NUP98, OLR1, PAK1, PARP1, PDCD1, PDGFRA,
PDGFRB, PDPK1, PEBP1, PHF6, PLAC8, PLAUR, PLK1, PLSCR1, PML, PPARD, PPARG, PRKCA, PRKCD, PRKCE, PRKCZ, PRKG1, PSMA2, PSMD4, PTPN11, PTPN6, PTPRJ, RAC1, RARA, RARB, RELA,
RGS2, RUNX1, SALL4, SEPTIN9, SETD2, SIGLEC5, SIGLEC7, SIGLEC9, SIRT1, SLC25A4, SLC29A1, SLC7A7, SNAI2, SPI1, SPP1, STAT1, STAT6, SWI5, SYMPK, TAL1, TCL1A, TEK, TERT, TET2, TFRC,
TGFBI, TICAM1, TIMD4, TLR2, TLR4, TLR7, TLR8, TLR9, TM9SF4, TNF, TNFRSF10A, TNFRSF10B, TNFRSF10C, TNFRSF10D, TNFRSF12A, TNFRSF18, TNFRSF9, TNFSF11, TNFSF12, TNFSF15, TNFSF9, TOP1, TP53, TREM1, TRIM24,
TRIM35, TRIM39-RPP21, TXN, UHMK1, UNC13D, VAV1, VCAM1, VDR, WT1, XIAP, ZBTB16, ZMYM2, ZNF580
